Phenotype: decreased NK T cell number
Species: Mus musculus
Database: Mouse Genome Informatics, Mammalian Phenotype annotations of single-gene genotypes
Description: reduced number of the distinct lineage of T cells expressing natural killer cell markers and having T cell receptors characterized by the usage of a restricted repertoire of variable region gene segments
Identifier: MP:0008040
Synonyms: decreased natural killer T cell number; decreased natural killer T lymphocyte number; decreased natural killer T-cell number; decreased natural killer T-lymphocyte number; decreased natural T cell number; decreased NK T lymphocyte number
Parent terms: is a decreased T cell number; is a abnormal NK T cell number
Child terms with annotated genes: absent NK T cells (7); decreased CD4-negative NK T cell number (10); decreased CD4-positive NK T cell number (12); decreased Ly6C-positive NK T cell number (4)

Genes whose perturbation gives this phenotype (64):
- 1700016L21Rik (RIKEN cDNA 1700016L21 gene): 1700016L21Rik<Tg(Itgax-HBEGF/EGFP)57Lan>/0 PMID:17911589
- Abcg8 (ATP binding cassette subfamily G member 8): Abcg8<tm1b(KOMP)Wtsi>/Abcg8<tm1b(KOMP)Wtsi>
- Atad2b (ATPase family, AAA domain containing 2B): Atad2b<tm1b(EUCOMM)Hmgu>/Atad2b<tm1b(EUCOMM)Hmgu>
- Atf2 (activating transcription factor 2): Atf2<Tg(Gzma-Klra1)7Wum>/Atf2<+> PMID:10694580
- Babam1 (BRISC and BRCA1 A complex member 1): Babam1<em1(IMPC)Ccpcz>/Babam1<em1(IMPC)Ccpcz>
- Bach2 (BTB and CNC homology, basic leucine zipper transcription factor 2): Bach2<tm1b(EUCOMM)Wtsi>/Bach2<tm1b(EUCOMM)Wtsi>
- Card11 (caspase recruitment domain family, member 11): Card11<m1Btlr>/Card11<m1Btlr> PMID:19260764
- Cd1d1 (CD1d1 antigen): Cd1d1<tm1Crw>/Cd1d1<tm1Crw> PMID:10201995; Cd1d1<tm1Luc>/Cd1d1<tm1Luc> PMID:9133426; Cd1d1<tm1.1Boes>/Cd1d1<tm1.1Boes> PMID:19587020; 1 more
- Cd247 (CD247 antigen): Cd247<tm1Tks>/Cd247<tm1Tks> PMID:7650493
- Cd38 (CD38 antigen): Cd38<em1(IMPC)Ccpcz>/Cd38<em1(IMPC)Ccpcz>
- Cd52 (CD52 antigen): Cd52<em1(IMPC)Ccpcz>/Cd52<em1(IMPC)Ccpcz>
- Clpp (caseinolytic mitochondrial matrix peptidase proteolytic subunit): Clpp<tm1a(EUCOMM)Wtsi>/Clpp<tm1a(EUCOMM)Wtsi>
- Cog6 (component of oligomeric golgi complex 6): Cog6<tm1a(EUCOMM)Wtsi>/Cog6<tm1a(EUCOMM)Wtsi>
- Cxcl16 (C-X-C motif chemokine ligand 16): Cxcl16<tm1Syon>/Cxcl16<tm1Syon> PMID:18056360
- Dclre1c (DNA cross-link repair 1C): Dclre1c<m3Btlr>/Dclre1c<m3Btlr>
- Dph6 (diphthamine biosynthesis 6): Dph6<tm1a(KOMP)Wtsi>/Dph6<tm1a(KOMP)Wtsi>
- Elf4 (E74 like ETS transcription factor 4): Elf4<tm1Nim>/Elf4<tm1Nim> PMID:12387738
- Gimap5 (GTPase, IMAP family member 5): Gimap5<tm1Wlr>/Gimap5<tm1Wlr> PMID:18796632; Gimap5<m1Btlr>/Gimap5<m1Btlr> PMID:20190135
- Gpr83 (G protein-coupled receptor 83): Gpr83<em1(IMPC)Ccpcz>/Gpr83<em1(IMPC)Ccpcz>
- Id2 (inhibitor of DNA binding 2): Id2<tm1Yyk>/Id2<tm1Yyk> PMID:17452521
- Il15 (interleukin 15): Il15<m1Hwata>/Il15<m1Hwata> PMID:22346732
- Il15ra (interleukin 15 receptor, alpha chain): Il15ra<tm1Ama>/Il15ra<tm1Ama> PMID:18796634; Il15ra<tm1Wjl>/Il15ra<tm1Wjl> PMID:18796634; Il15ra<tm1.1Nsl>/Il15ra<tm1.1Nsl> PMID:11777964
- Il17rb (interleukin 17 receptor B): Il17rb<tm1Tgi>/Il17rb<tm1Tgi> PMID:22346732
- Il2rb (interleukin 2 receptor, beta chain): Il2rb<M3Btlr>/Il2rb<M3Btlr>
- Itk (IL2 inducible T cell kinase): Itk<tm1Ljb>/Itk<tm1Ljb> PMID:12193707
- Jak3 (Janus kinase 3): Jak3<M5Btlr>/Jak3<M5Btlr>
- Kmt2e (lysine (K)-specific methyltransferase 2E): Kmt2e<tm1Nik>/Kmt2e<tm1Nik> PMID:18818388
- Krtap8-1 (keratin associated protein 8-1): Krtap8-1<em1(IMPC)Ccpcz>/Krtap8-1<em1(IMPC)Ccpcz>
- Lcp2 (lymphocyte cytosolic protein 2): Lcp2<tm3Gak>/Lcp2<tm3Gak> PMID:18342008; Lcp2<tm4Gak>/Lcp2<tm4Gak> PMID:18342008
- Lmbr1l (limb region 1 like): Lmbr1l<m1Btlr>/Lmbr1l<m1Btlr> PMID:31073040
- Map3k14 (mitogen-activated protein kinase kinase kinase 14): Map3k14<aly>/Map3k14<aly> PMID:12810685
- Mfng (MFNG O-fucosylpeptide 3-beta-N-acetylglucosaminyltransferase): Mfng<em1(IMPC)Ccpcz>/Mfng<em1(IMPC)Ccpcz>
- Mirc14: Mirc14<tm1.1Ankr>/Mirc14<tm1.1Ankr> PMID:23589855; Mirc14<tm1.2Flv>/Mirc14<tm1.2Flv> PMID:23623381
- Ncf2 (neutrophil cytosolic factor 2): Ncf2<tm1a(EUCOMM)Wtsi>/Ncf2<tm1a(EUCOMM)Wtsi>
- Nfkb1 (nuclear factor of kappa light polypeptide gene enhancer in B cells 1, p105): Nfkb1<tm1Sley>/Nfkb1<tm1Sley> PMID:19060899
- Nhej1 (non-homologous end joining factor 1): Nhej1<tm1.1Ics>/Nhej1<tm1.1Ics> PMID:23207905
- Nub1 (negative regulator of ubiquitin-like proteins 1): Nub1<tm1b(EUCOMM)Hmgu>/Nub1<tm1b(EUCOMM)Hmgu>
- Nudcd3 (NudC domain containing 3): Nudcd3<em1(IMPC)Wtsi>/Nudcd3<em1(IMPC)Wtsi> PMID:38787962
- Pcsk1 (proprotein convertase subtilisin/kexin type 1): Pcsk1<tm1Dfs>/Pcsk1<tm1Dfs> PMID:22396549
- Pdia6 (protein disulfide isomerase associated 6): Pdia6<em1Btlr>/Pdia6<m1Btlr> PMID:31985756
- Pik3r1 (phosphoinositide-3-kinase regulatory subunit 1): Pik3r1<M2Btlr>/Pik3r1<+>
- Pld4 (phospholipase D family member 4): Pld4<tm1.2Nemz>/Pld4<tm1.2Nemz> PMID:30111894
- Ppp3cb (protein phosphatase 3, catalytic subunit, beta isoform): Ppp3cb<em1(IMPC)Ccpcz>/Ppp3cb<em1(IMPC)Ccpcz>
- Prkcq (protein kinase C, theta): Prkcq<tm1Litt>/Prkcq<tm1Litt> PMID:18842300
- Prkdc (protein kinase, DNA activated, catalytic polypeptide): Prkdc<m12Btlr>/Prkdc<m12Btlr>
- Prss54 (serine protease 54): Prss54<em1(IMPC)Ccpcz>/Prss54<em1(IMPC)Ccpcz>
- Prss57 (serine protease 57): Prss57<em1(IMPC)Ccpcz>/Prss57<em1(IMPC)Ccpcz>
- Ptprc (protein tyrosine phosphatase receptor type C): Ptprc<m7Btlr>/Ptprc<m7Btlr>
- Rag2 (recombination activating gene 2): Rag2<tm1Avla>/Rag2<tm1Avla> PMID:17476358
- Rasal3 (RAS protein activator like 3): Rasal3<tm1.1Fuj>/Rasal3<tm1.1Fuj> PMID:25652366
- Relb (Relb proto-oncogene, NFKB subunit): Relb<Tg(H2-K1/GH1)106Bri>/Relb<Tg(H2-K1/GH1)106Bri> PMID:12810685; Relb<Tg(H2-K1/GH1)106Bri>/Relb<+> PMID:12810685
- Sh2d1a (SH2 domain containing 1A): Sh2d1a<tm1Cpt>/Sh2d1a<tm1Cpt> PMID:15749842; Sh2d1a<tm1Cpt>/Sh2d1a<tm1Cpt> PMID:22613797; Sh2d1a<tm2.1Vei>/Sh2d1a<tm2.1Vei> PMID:18212118; 1 more
- Sik3 (SIK family kinase 3): Sik3<tm1a(EUCOMM)Hmgu>/Sik3<tm1a(EUCOMM)Hmgu>
- Stim1 (stromal interaction molecule 1): Stim1<tm3Ics>/Stim1<+> PMID:30576443
- Tap2 (transporter 2, ATP-binding cassette, sub-family B (MDR/TAP)): Tap2<m3Btlr>/Tap2<m3Btlr>
- Tbk1 (TANK-binding kinase 1): Tbk1<tm1.1Lex>/Tbk1<tm1.1Lex> PMID:20651301
- Tbx21 (T-box 21): Tbx21<tm1Srnr>/Tbx21<tm1Srnr> PMID:16273099
- Tcra-J (T cell receptor alpha, joining region): Tcra-J<tm1Tgi>/Tcra-J<tm1Tgi> PMID:15100325
- Tox (thymocyte selection-associated high mobility group box): Tox<tm1.1Kay>/Tox<tm1.1Kay> PMID:18195075
- Txnip (thioredoxin interacting protein): Txnip<tm1Yu>/Txnip<tm1Yu> PMID:15723808
- Vav1 (vav guanine nucleotide exchange factor 1): Vav1<tm2Bbd>/Vav1<tm2Bbd> PMID:11500824
- Zbtb16 (zinc finger and BTB domain containing 16): Zbtb16<lu>/Zbtb16<lu> PMID:18703361
- Zfp335 (zinc finger protein 335): Zfp335<blt>/Zfp335<blt> PMID:25343476
- Zfp683 (zinc finger protein 683): Zfp683<Gt(OST314703)Lex>/Zfp683<Gt(OST314703)Lex> PMID:22885984

Further genes annotated to more specific terms (14):
- Arb2a (ARB2 cotranscriptional regulator A)
- Arhgef1 (Rho guanine nucleotide exchange factor 1)
- Cd1 (CD1 antigen complex)
- Col7a1 (collagen, type VII, alpha 1)
- Gimap6 (GTPase, IMAP family member 6)
- Gmds (GDP-mannose 4, 6-dehydratase)
- Hbs1l (Hbs1-like (S. cerevisiae))
- Kdelr1 (KDEL (Lys-Asp-Glu-Leu) endoplasmic reticulum protein retention receptor 1)
- Lyst (lysosomal trafficking regulator)
- Pepd (peptidase D)
- Tmem150b (transmembrane protein 150B)
- Traj18 (T cell receptor alpha joining 18)
- Ubd (ubiquitin D)
- Ube3c (ubiquitin protein ligase E3C)
